Organism: Mus musculus
Source: RegNetwork

Targets (483):
Abca2 Abhd13 Abhd17c Actc1 Actr1a Adam23 Adgrb3 Aebp2 Aff2 Agbl5 Agfg1 AI593442 Alcam Amotl2 Anapc1 Ank2 Ankib1 Ankrd12 Ankrd13c Ap3m1 Arhgap12 Arhgap44 Arhgef17 Arid4a Arih1
Arrdc3 Atl2 Atoh1 Atp2b2 Atp8a2 Atrn Atxn1 Baiap2 BC032203 Bcl11a Bcl11b Bcl2l1 Bclaf1 Bdnf Bicd2 Bivm Bmi1 Bmpr1b Braf Brd4 Btbd9 Bud13 Bzw1 C2cd4c C77370
Cacna1d Camk1d Camk2g Camsap2 Cand1 Capza1 Cask Cbfa2t2 Cbl Cbx4 Cbx5 Ccdc50 Ccdc88a Cd164 Cd247 Cdc14a Cdc37l1 Cdc6 Cdk6 Cdk8 Cdyl Celf1 Celf2 Cep15 Cep43
Chn2 Cited2 Clcn3 Clock Cnbp Cnot2 Cnr1 Cntn2 Col13a1 Cops2 Cops7b Cpeb3 Cpne4 Cpsf6 Creb1 Crebzf Csnk1e Cstf3 Ctnnd2 Cxxc4 Cyb5b D430041D05Rik Dab1 Dag1 Dcaf6
Dcbld2 Dclre1b Ddhd2 Ddit4 Ddx3x Ddx3y Dedd Dennd1b Dhx40 Dido1 Dip2c Dlc1 Dll1 Dmc1 Dmd Dmrt1 Dnajc14 Dnmt3a Dock4 Dolpp1 Dpf1 Dpp8 Dpysl5 Drp2 Dusp6
Dync1li2 Dynlt5 Dyrk1a E2f2 E2f3 E330018D03Rik Ebf3 Efcab14 Ehf Eif5a Eif5a2 Elavl1 Elavl4 Eml4 Emx2 Epc2 Ephb2 Etf1 Ets1 Etv3 Ezr Fam53c Fbn2 Fbxo28 Fbxo42
Fgf14 Fkbp5 Foxc1 Foxg1 Foxo1 Fras1 Fubp1 Gad2 Glcci1 Glis2 Glul Gpm6a Gpr22 Gria3 Grk3 Grm7 Gse1 Gsk3b Gskip Gtpbp1 Hbegf Hif1a Hipk1 Hmgcll1 Hnrnph1
Hnrnph2 Hnrnpu Hnrnpul2 Hoxc6 Hsdl2 Hsp90aa1 Hspa4 Hspa5 Hycc2 Igf1 Ilf3 Impact Ino80d Inpp5a Inpp5f Ip6k3 Irf2bp2 Jade1 Jade2 Josd1 Jun Kansl1 Kat2b Kat6a Kmt2a
Kmt2c Kpna2 Kremen1 Large1 Lcorl Lhx2 Lhx6 Limch1 Lnpk Lonrf3 Lrrc1 Lrrk1 Lrrn1 Lrrtm3 Luc7l3 Maml3 Map3k1 Map3k2 Mapk10 Mapk6 Mapk8 Marchf1 Marcks Mark3 Mbnl1
Mbnl2 Mbtd1 Mcmbp Mecom Mex3c Mfap3l Mfhas1 Mid2 Mink1 Mlec Mob3b Morf4l2 Msi2 Mtf2 Mvb12b Mylk Myo6 Myt1 Myt1l Naa30 Nab2 Nabp1 Nacc2 Nat8l Ncoa3
Ndst1 Nedd1 Neo1 Neurod6 Nfat5 Nfib Nfyb Nhlh2 Nkrf Nlgn1 Npas3 Nr2f2 Nr3c1 Nr6a1 Nrbf2 Nrxn1 Nrxn2 Nsg2 Nufip2 Nwd2 Odz2 Olig3 Onecut2 Osbp Osbpl8
Otop3 Otud7b Paip1 Pak3 Paqr9 Pard3 Pbrm1 Pcdh10 Pcdh9 Pcdha10 Pcdha11 Pcdha12 Pcdha9 Pcdhac1 Pcdhac2 Pcnp Pdcd10 Pde8b Pdgfd Peak1 Peli1 Per2 Pfn2 Phf19 Phf21a
Phf6 Phf8 Phox2b Pip4k2b Pip4p1 Pitpnm3 Plagl2 Plch1 Plekhh3 Plpbp Plppr4 Pnisr Pnn Poldip3 Porcn Pou3f1 Ppp2r5e Ppp3r1 Prickle1 Prkcb Prr7 Prrc2a Prrt2 Prtg Psmd2
Psme3 Pten Ptpra Ptpre Ptprf Ptprg Pvalb Qki R3hdm2 Rab11b Rab2a Rai2 Ralbp1 Ran Rap1gap2 Rasgef1b Rbfox2 Rbm27 Rbm33 Rbm6 Rc3h2 Reep1 Rev1 Rev3l Rfx4
Rgma Rgs17 Rheb Rhoq Rimklb Rmnd5a Rnd3 Rnf170 Rorb Rpgrip1l Rprd1a Rprd2 Rsbn1 Rubcnl Runx1t1 Runx3 Rybp S1pr3 Samd8 Sbno1 Scaper Scd2 Scn3a Scn8a Sel1l
Sema3a Septin7 Septin8 Serinc5 Set Setd2 Sgk1 Sgms1 Sh2d2a Shtn1 Six1 Skida1 Slc12a5 Slc38a2 Slc49a4 Slc8a1 Smad9 Smurf1 Snrpb Sox5 Sox6 Sox9 Sp2 Sp3 Sp4
Sptbn1 Srgap3 Srsf1 Srsf10 Srsf11 Ssr1 Ssx2ip St18 St8sia2 Stag2 Stmn2 Strn Supt16 Syncrip Syne1 Syt6 Szrd1 Tanc2 Tardbp Tcf4 Tecpr2 Tet3 Tfap4 Tgfb2 Tgfbr3
Timp2 Tlcd4 Tlk1 Tm9sf3 Tmed10 Tmed9 Tmeff2 Tmem127 Tmem183a Tmem39b Tnfrsf21 Tnrc18 Tnrc6a Trappc10 Trim9 Tsc22d3 Tshz3 Tubgcp3 Twf1 Ube2n Ube2q1 Ube2v2 Ube2z Ubfd1 Ubn1
Ubn2 Ugcg Unc13c Usp32 Usp7 Vdac2 Vezf1 Washc4 Wdtc1 Wnk1 Yod1 Ythdf2 Zbtb18 Zbtb37 Zc3h11a Zfand3 Zfand5 Zfhx3 Zfhx4 Zfp148 Zfp362 Zfp503 Zfp516 Zfp518a Zfp532
Zfp706 Zfp827 Zfx Zhx2 Zic3 Zmym2 Zmym3 Zrsr2

Regulator: mmu-miR-1192 (microRNA 1192)
